Organism: Homo sapiens
Source: miEAA, NPInter precursor

microRNAs (5):
hsa-mir-137, hsa-mir-196a-2, hsa-mir-32, hsa-mir-320a, hsa-mir-448

microRNA set: NONHSAG010565
